Organism: Homo sapiens
Source: Harmonizome dataset DISEASES Text-mining Gene-Disease Association Evidence Scores
Set type: disease
Association: gene-disease associations from automated text-mining of biomedical literature
Measurement: association by text-mining

Genes (1443):
AMELX, IL1B, AMELY, MMP8, DEDD, PAX9, MMP20, ENAM, SERPINF2, MSX1, DSPP, IL1A, TNFRSF11B, HSPB7, CD79A, TNF, TNFSF11, AMBN, MMP1, CRP, IL6, TLR2, LTF, CD4, MMP9,
TLR4, SMARCA4, CTSC, SMARCA2, CXCL8, MCM8, KLK4, TIMP1, ACP3, MMP2, SACK1H, TUFT1, ALPL, ALPG, ALPP, FN1, LYZ, MMP3, CSN1S1, ELANE, LPO, GPI, GUSB, PTGS2, AXIN2,
MPO, HSPD1, DLX3, MMP25, CST4, JMJD6, ALB, MMP13, IL1RN, WDR72, CTSK, FAM20A, ICAM1, BMP2, IBSP, CCL2, IL10, TGFB1, MTOR, CAMP, COL1A2, IL4, TIMP2, CTSG, WNT10A,
GIN1, GOT1, IRF6, BGLAP, FCGR2A, NFATC1, JUN, RUNX2, GOT2, HEBP1, CNNM4, AMTN, CA6, CD68, TRIM25, IL17A, DEFB1, CNOT8, MMP14, CA8, ROGDI, SPP1, COL1A1, FGF2, VDR,
CALCA, EDARADD, BPIFA2, KLK11, MAPK8, SOD2, CAT, DEFB4A, CXCL10, CTSB, MGAM, AMY1C, AMY1A, AMY1B, CA9, PLG, NT5M, CDH3, CEMP1, ITGAM, RALA, PDGFB, C5AR1, CCL3, GLT6D1,
MSX2, DPYD, CCN2, TSPO, TAC1, OPRPN, ODAPH, CTRL, TAS1R2, NOTCH1, IL18, F2RL1, DEFB103A, BMP4, FGF7, ADSL, DCN, KCNK6, ANGPTL6, CSF2, OSM, HSPG2, CD19, FOS, SELE,
DEFB103B, LYZL2, DEFA3, FERMT1, SLPI, CCL20, CST1, ANTXR2, STATH, FPR1, SERPINB2, CTSS, DMBT1, TNFRSF1A, FDPS, HMOX1, FOXP3, C4A, IL2, PCNA, YIPF5, HMGN2, TF, CCR5, VCAM1,
SP7, HBA2, ANKRD54, HRAS, CASP3, LAP3, SEC31B, INS, NFAT5, CST3, NPS, EDA, KNG1, TGFA, TREM1, BGN, EGFR, IFNA1, ITGAL, TRAF6, S100A8, FLNA, PTH, TNFRSF11A, TYMS,
CCL13, TNC, SERPINH1, HSP90AB2P, HLA-C, HLA-A, DEFB104B, GFRAL, KRI1, CD86, HBA1, HLA-B, CD83, S100A9, SELL, GAPDH, MUL1, CALCR, FKBP10, MCAM, SPARC, SEC31A, SERPINA1, CDAN1, TLR9,
IRAK1, RBSN, GJA1, DPP7, CTSL, CTNNBIP1, C1QB, TLR1, HPR, BSG, CCT8, MMP7, GDF5, PRTN3, LBP, TP53, MUC7, SERPINA5, CSF3, HEXD, GPX1, GPX5, NOD1, CD40, AKT1,
GPX4, IL11, KPNA4, TRPV1, NLRP3, MTX3, CD209, MYD88, CCL5, SELPLG, UBXN8, TMEM54, HAX1, DLX5, OR4M2, CKAP2L, LIAS, BMP3, WDR7, FAP, CD40LG, STAT1, MNX1, AIM2, CTSD,
BRINP3, CRTAP, CLPB, DEFA1B, DEFA1, COL17A1, CD80, TMEM258, AGER, HP, ARPP21, PTGES, LOX, SEC13, P3H1, NUBPL, ITGA2, KPNA5, RAG1, BCOR, CD34, CXCR1, BMP7, PITX2, CA2,
MGP, MPZ, CP, PPP6R1, CD69, HAND2, DCSTAMP, CA4, DMP1, CA10, TWSG1, SLC24A4, LTA, AKAP13, IL23A, LEP, TRIM21, DUSP23, NLRP2, PRSS21, MVK, CXCR3, HMGB1, AQP5, MORN2,
CARD17P, KRT14, IL17F, AIRE, RETN, DLL1, VEGFA, GDF11, RO60, CDIPT, GLB1, OCSTAMP, TNFSF13B, VIP, ARHGAP6, DNAH8, GCG, TNFRSF1B, C3, ITGB6, OSBPL10, ABO, CCT3, CXCR2, LMBRD1,
RHOU, MBOAT7, FMO1, NOD2, UTP3, CD5, DLX4, MTX1, FTH1, PGRMC1, FTL, NFKBIA, MTM1, CTLA4, CDH1, HGF, GP2, CNNM1, SSC5D, LAMP3, ACTG1, IL12B, MOAP1, STAT3, RNPEP,
SERPINE1, KCNK1, RPS6KA2, ATE1, SMOC2, MPPED2, CXCL1, NAMPT, CD44, IL1R1, CCR1, THSD7B, ACTB, MEFV, HLA-DRB1, DECR1, F2R, WDR13, ABHD12B, AP3B2, COPE, CLDN15, DAND5, MTF1, FASLG,
MMD, AHCY, UBXN1, SOCS3, HTN1, F11R, B3GAT1, NOVA2, NELFCD, CLU, F8, NR1I2, RHBDL2, CMA1, MAPK3, DPP4, CR1, NOS2, TNFSF14, TBX21, CCN1, RNASEH2A, AJAP1, OPN3, NCAM1,
IFNA2, DNTT, MEPE, CCR2, PPIA, PTGER4, THY1, PLAU, TIMP3, GC, OAT, ZNF22, ITGB2, LHX6, IL6R, GATA3, NHS, CCL4, PTGS1, GPC2, CYP3A5, FBXO38, ACTR3, IL15, DHFR,
IGF1, MX1, FGF1, PLAT, CHRNA4, WHAMM, NFKBIL1, CXCL5, CDYL, NFKBIE, SPG7, ENO2, B2M, OCLN, FMOD, PADI2, RPP38, IL21, LUM, PAXBP1, BAX, CXCL12, BRDT, ERBB2, TXN,
WASF3, P2RX7, ADGRE1, SRL, TGM2, DNPH1, CAMTA1, NUMB, PRRC2A, FDCSP, PARP1, CASP8, ITGA11, ESR1, HDC, MMAA, IRF3, ACAP3, FBN1, VWF, IL2RA, DPF3, RPP30, SH3BP2, CST5,
ALLC, HSF4, SOST, MOCS2, CABIN1, THNSL2, NIN, PTGES3, PPL, MMP12, SCARB2, IRAK3, PARP8, RAC2, PARP6, EPHA7, CAP2, TRIM37, NPY, CXCL13, APOE, NFKBID, CLCN7, THRB, FAM20B,
RGS12, RIGI, FGFR1, GZMB, HES5, TIMP4, ANXA5, SLC23A1, NDUFA5, TGFB3, ECSIT, PLA2G3, HVCN1, COL7A1, ACE, KRT16, FUT4, TBX22, CXCL11, TGFB2, DGKD, HS3ST3B1, FCGR3A, TECR, CXCL9,
LMBR1, LPAL2, DSG3, CCL23, DSG1, CHORDC1, UCKL1, FCGR3B, IFNG, PSTPIP1, ASRGL1, TLR5, DES, MEP1B, GALNS, SDC1, CA1, DMTF1, ITGA6, WNT5A, F12, SELP, UCK1, LAMB3, HSP90AA1,
TUBB4B, IGLV2-14, GSR, SDC4, ATP12A, ATP4A, LY96, SEMG1, FBXO2, CLNK, TLR7, OSCAR, DHRS2, OAZ1, MAPK14, MUC5B, PPIB, CCL21, PAQR7, SLC9B2, KRT23, SOS1, SIGLEC15, PLA2G1B, ANKS6,
MIR146A, LIG3, CALML3, SOS2, IL17RA, CD180, CSF1, FAIM2, RHPN2, SVIL, GDF7, TRPA1, TMLHE, JPT1, PGF, ITGA4, AZU1, OSR2, CPM, CLEC3A, CA5A, FGF3, SRC, IFNGR1, CHID1,
PTPN2, CD1C, TLR3, CST2, CLEC2B, TRPV3, KDM6B, SDC2, SLC36A3, TRPM3, GGT1, ITPKA, CASP9, CREB1, IMPA1, HLA-DQB3, CCT6A, TSPAN7, IGHV3-30, UCK2, FXYD1, CD1A, PADI4, FBL, IKBKE,
SPSB1, CCR6, MCF2, TIA1, GLYAT, THEM5, KRT6B, HAVCR1, CLCN5, WDR20, KRT6A, ABR, SLC52A3, CACNA1C, STAB2, UNC93B1, KAT2B, GFER, KCNJ1, MEP1A, SKP1, RIN2, MMP26, LAX1, SPINK1,
TIPARP, CDKN2C, TRPV2, CRTC1, NGFR, TCN2, NCBP1, ZNF629, ZNF569, ZNF763, ZNF501, ZNF44, MAML2, CNNM2, SIGLEC10, BCL6B, SNRPD2, PTPRN2, POLK, CES3, CROT, KCNJ2, SERPINA4, P2RX3, GNB1,
PRDM16, MINK1, CUL4A, CSHL1, CMC1, FAM20C, CDKN2B, RDH11, GORAB, COPB2, SLC37A4, UROS, LALBA, KCNK4, ABCC9, KCNK10, VPS11, MIB1, MKLN1, SLC25A16, BPIFA1, GREM2, SGTA, CBLIF, RAB4A,
SOX14, ANTXR1, CRLF1, SCN10A, NPB, SLC75A1, NME1, SMR3B, OSTM1, ZNF436, KIN, ODAM, PTGIR, DUSP26, SCAI, TRPC3, NADK, CSN3, PLA2G7, SLC17A5, CES2, PIMREG, OR5K1, EARS2, MAN2A1,
SIL1, PDLIM7, LAMC2, STAG2, ARHGEF19, NCOA1, MAEA, GML, DDB1, TRPV4, EVC2, SLC4A4, NT5C2, TRPM8, STAT2, PRF1, SLCO2A1, TMEM245, ENTPD2, LMF1, ZKSCAN7, RARG, CNOT2, AR, TP63,
LACTB, ATP6V0A1, FOXM1, SPAG5, CD38, PLA2G6, MMP16, IGHA2, MBTPS2, FBN2, DSC2, BMP1, DCT, MLXIPL, COLEC12, B4GALNT2, COPB1, WARS1, FGF10, ITGA5, SLAMF7, FCAR, TTR, SPTBN1, RBMS1,
AGRN, MDM2, EED, MIB2, ICAM5, MMP10, KRT13, NCS1, CES1, TNKS, SIX2, MADCAM1, HAND1, SLC2A10, CSF1R, FURIN, PTPRC, CYP4V2, SCN8A, C9, SACS, TXK, KRT8, CPEB1, CYP26A1,
KRT17, FAT1, ZNF135, ABRA, SH2D1A, GPIHBP1, FMN1, GRHL2, SLC71A1, PSMB8, EIF2AK3, BCORL1, CSN2, CD7, SIX3, MSRB3, CHDH, CGB7, CGB5, CDH5, SERPING1, BAG6, CTNNAL1, DIO2, TNFSF18,
TRIAP1, FLOT2, TNNI2, DNAJC5, PDLIM1, PDZD11, GNRH1, PRPS1L1, IL6ST, TNNT3, FLNB, TRAC, DCD, IK, TAF8, ECEL1, PLA2G2D, PTGES2, SOCS2, DYNLT1, SPAG7, RPL7, PROS1, AOC2, FANCB,
FIS1, VAMP3, ITSN1, CSPG5, SORD, ADGRB1, ATP13A1, MYBPC1, HMX2, AICDA, CYP2C9, HACD1, PELI1, IFT88, MDK, BCL6, GFAP, MAP1LC3A, LEFTY1, NPY5R, TAS2R38, KRT10, ST13, CROCC, ACER3,
LTB, TG, SST, DKK1, PRB2, IL18RAP, MDH2, ITGB4, PXN, ITGB1, IGFBP5, FPR2, PER3, DPYS, VCAN, TFIP11, MDH1, CLEC2A, ACTN2, DTNA, RPAP3, GALNT3, ERCC8, CELA1, TNFSF9,
SDCBP, MARCO, USB1, ATP6V0A2, CELA3B, CLDN11, BACE1, SENP6, CLEC10A, FLOT1, CERT1, PCNT, GZMK, PLCB1, DSTN, ARTN, KLK5, CYP2C18, POU2F1, ARHGEF12, GNAT3, CCNB1, NPY1R, CBL, HLA-E,
COL3A1, MGST2, ESRRB, PEPD, AMER1, CNGA3, PIK3CG, TPM2, EXO1, CCL3L1, TCN1, CLEC4C, KRT5, CCNE1, COMP, FEV, NKX2-3, CD8B, SHF, SLC20A2, WDHD1, KITLG, CGB3, CMAS, CGB8,
LRRC38, NDUFB9, CD72, CTPS1, ASIC2, INA, SP3, LGMN, PTHLH, CFB, ASPN, IL1R2, MB, NARS1, DSC3, SRR, SCN9A, ADAMTS4, WNT11, DLX1, KCNA5, SMS, ZDHHC23, PDZK1, ALDOC,
AKR1A1, GART, CYP2F1, WDR11, GLO1, FOLH1, SMAD3, LHX8, GLI3, SKAP2, EIF2S1, SCN3A, OFD1, DUOX1, ABCC4, TMBIM6, GPX3, NOL3, S100A14, MIR221, ARHGEF7, SMPD3, MLF1, WNT8A, HMGCR,
PDHA1, SCN4A, PARD3, FAM3B, MEN1, INHBA, CYGB, MED12, KRT7, PC, AURKA, COX4I1, PPAN, ATG4C, HOXB2, TCF4, SOCS5, GLA, PRSS50, IFNAR1, CNOT1, CFP, MSH2, MAP3K5, ADAM8,
CXCL2, LHCGR, SPINK5, CCR7, SPA17, GRIK4, AOC3, MYLK3, MFN1, TMEM51, HRC, ERCC6, CEACAM8, MANBA, KLK7, WRAP73, REV1, CAP1, CYBB, PMEL, UHRF2, COX5A, LORICRIN, XBP1, KPNA3,
CEACAM7, PYM1, FBLL1, ERAS, ZNF675, IGF2BP1, WNT6, DCXR, NCR2, NEK4, TNFSF4, WNT9B, FCGR1A, GSTT4, GSTT1, MLH1, RAD51B, BOP1, NRXN3, FGFR2, CMKLR1, FGF5, ZBTB48, PEF1, CARTPT,
FERMT3, BMP6, CARS1, UGT2B15, SMARCAD1, SERPINB6, REV3L, SPRY4, MIR203A, TGM4, SAG, APOA5, ENO3, NT5C, IL34, DPT, SHH, PDCD1, TLR8, AURKB, APOC2, TRPS1, SEC24B, IL13, TACR1,
A2M, IDUA, TFG, CNTNAP1, SERPINF1, RARS1, NGF, SP6, SAT1, NRG1, NLRP6, GSTM1, NAGPA, CILK1, MYOM2, DVL2, PAF1, SERPINB1, OTP, IDO1, FLCN, FGF20, HYAL1, ERVW-1, TNS1,
TGM1, COL2A1, ITM2B, INHA, IL19, CHMP2A, SPRY2, GNAS, CASP6, SLC39A6, WNT3, GLYATL1, NFIC, CCL11, ZEB1, KIR2DS4, NVL, PLD2, CCR3, ERN1, STAC, IDH2, SEPTIN2, TOP1, ATG7,
IGLL5, DHH, GCNA, TYMP, MYOT, NEDD4, TBX1, ICA1, CYP1A1, WNT10B, GRM5, EMC3, IKBKG, RNASET2, BIN3, IDH1, ADH1A, HMX1, MSLN, MAP9, SBDS, CASR, LCK, CLTB, MAPRE2,
MMP28, TERT, CHRM2, TFEC, MICA, CDKN2D, ERBB4, EVL, ISG15, NANOG, GOSR2, CR2, KRAS, PTEN, SLC23A2, NRAS, DCLK3, GLS2, IL12RB2, HTR3A, AAAS, ERF, SPRY1, ATG5, EVPL,
DUOX2, SFRP4, SLC5A7, LCN1, SMAD7, MTO1, MIXL1, SLC18A3, REXO1L1P, ABCB1, ERBB3, CCL7, PTER, FYN, HGS, BANF1, KRT75, ADK, CIITA, KRT19, SRSF2, PER1, INSC, THBS2, AKR1B1,
ITGAV, SLC6A4, TRH, WEE1, CCNT1, RET, LTBR, UCP2, IL13RA1, BSN, SEPTIN1, KCNAB2, CYP2R1, IKZF3, ASMT, AREG, IFNL1, SMUG1, DKKL1, POU2AF1, ALYREF, RRM1, USP9X, MRPL58, CNR1,
GPC1, GCLC, ALDOB, GRAP2, APPL1, UST, PRPS1, NXN, HYLS1, ALK, ANGPTL7, PRL, FSCN2, XPNPEP1, FOXC1, ODC1, S100A12, IL3, DDIT3, CCNG2, MAP2K1, APOH, MYO1G, RBPJ, EPS15,
AZGP1, STOM, ADSS2, HLA-DRB4, EPHA4, H2BC26, TPO, H2BC18, ADH1B, H2BC1, H2BC5, H2BC9, PDS5B, ATAD3A, LARS1, NAT2, AANAT, ZC3H12D, FLAD1, GDNF, ARHGAP1, TRPV6, PON1, ALDOA, LPP,
IGLV5-52, RARB, LMNA, IL12A, LDHAL6A, FST, DCK, MED28, H2BC7, H2BC4, XRCC3, PIGR, SLC19A1, PLCG1, KIF5B, TCIRG1, CDC25C, MASP2, NELFE, DOCK8, CHI3L2, AGPS, COL4A1, CD1D, SLC2A1,
AIFM1, ESAM, MUC1, TMPO, LAMA2, GADD45B, TYR, MUTYH, PPBP, ADRA1D, LCP1, NDUFS4, IFNGR2, CHD1L, NSF, COTL1, CHGA, CCL4L2, TMEM131, RCAN1, FZD1, PGR, PTK2B, UPP1, GAGE12F,
AMBP, SRSF1, GLI2, TNFRSF18, CCL4L1, CA14, ATR, ECI1, CAV1, TWIST1, CD33, FCGR2B, NIPBL, IRF8, CRYZ, CXCL3, IRF7, NPEPPS, COL18A1, ADAMTS2, NTS, STAT6, PLA2G10, YME1L1, LMX1B,
NAGA, OR10T2, RTN4R, AMD1, CDKN2A, PTPN1, HGFAC, WNT3A, SMAD2, KMT2A, PITX1, THPO, MOGS, KLK3, ETS1, NF1, SIRT1, TPRG1L, GPANK1, STAM, EGR3, S100A4, S100A2, SRPX2, HIF1A,
CA3, CAPNS1, SNRPD1, NPTXR, ICAM3, CSF2RB, GLUL, FGF23, CLDN16, ADIPOR2, AFF2, IL33, GALE, CSTA, CA13, RGS10, HPX, ADIPOR1

Set: mouth disease
A gastrointestinal system disease that is located_in the mouth. (Human Disease Ontology, DOID_403)
